# microtubule minus-end binding

Organism: Schizosaccharomyces pombe
Source: Gene Ontology annotations
Aspect: molecular function
Evidence codes: IBA biological aspect of ancestor

Binding to the minus end of a microtubule.

Genes annotated directly: contributes to, IBA (5):
alp4, mod21, alp16, gfh1, alp6

Identifier: GO:0051011
Parent terms: is a microtubule binding
